Set: Dengue disease
Species: Homo sapiens
Database: Enrichr library Jensen DISEASES
Set type: genes associated with a disease
Resource: http://diseases.jensenlab.org/

Genes (19):
CLEC5A, SENP8, ATR, FCGR2A, KRAS, ERVW-1, SPAG9, F3, MICB, CXCL10, CD40LG, DDX41, IL10, IFT81, RAF1, CSPG5, PRNT, CD209, CD8A
